Gene list: superficial stratum of OCx (cortical plate/marginal zone)
Species: Mus musculus (genes given as human orthologs)
Database: Harmonizome dataset Allen Brain Atlas Adult Mouse Brain Tissue Gene Expression Profiles
Set type: tissue
Association: gene-tissue associations by differential expression of gene across tissues
Measurement: gene expression by in situ hybridization

High expression (309):
GAPDH, WDR62, SUMO2, SLC14A2, IFITM5, FRMD6, PIM3, SYN1, FGF5, DUSP6, HMGCR, R3HDM2, ARHGAP32, SNCB, PACSIN1, MYBL1, ANG, PPID, OR13A1, MATR3, CCN1, EGR2, UBTD2, CD34, DMTN,
ZNF175, TG, MERTK, TET3, CAMK2A, HOXD12, NR4A1, TRIB1, BHLHE40, C2orf80, PKNOX2, LAMC2, MED14, LTB, DHH, MTPN, DENND5B, PPP1R3B, NUDT17, CCAR2, TBC1D30, OSBPL10, ADRB1, FADD, HEATR3,
CDH12, RAB11FIP4, SERINC1, SLITRK1, MAPK10, BORCS6, EGR1, SATB2, PER1, PLEKHA4, NPNT, PDZRN3, PPP1R14D, FOS, ABCB6, IRS2, EGR3, DLG1, COX20, DCTN6, CAMP, ARFGEF3, UNC13A, ZNF281, NMD3,
HKDC1, BAZ1A, CLEC4F, ATG4C, PITX3, GSC2, ARC, GALNT7, POLI, VPS13A, BMERB1, STEEP1, SLC39A8, KIF2C, SYP, ARL4D, CD7, ASAP1, MLIP, PFKM, OVOS2P, DDX19A, JSRP1, IER5, RGS4,
INSM2, ZBTB45, MAP9, MAPK4, IL23A, NRN1, BTBD8, ZNF334, SH3BP2, ING2, DNAJB5, IGFN1, TRIM54, DCLK1, MAFF, NOC4L, FMR1, DUSP14, YBX3, PPIA, GLMN, NHERF4, SOX18, PPM1H, PIGH,
METTL25B, BOLL, NDUFAF3, LMTK2, NOP2, GLT8D2, FGF6, VTI1A, ATP1B1, ANK3, KLF15, CELA2A, PTK2, TANC2, GATD1, NR4A3, SERTAD1, NEIL3, ST3GAL5, MIMS2, MCL1, SEMA3G, SLC27A5, BRINP1, STARD8,
PROCR, VGLL4, DUSP3, ZDHHC16, KCNB1, SPATA2, CUX2, KIFBP, ADNP2, ZBTB16, WDR83, ZNF426, PTGS2, CLEC18B, PHF21B, IGSF9B, CUEDC1, KPNA6, FOSB, RTF1, DTWD1, SMYD5, ATRIP, LIPG, AGXT,
LYRM1, POLR2H, SACK1F, EGLN1, DMRT2, STARD3, ZDHHC8, FBXO41, B9D2, RAB6B, GPAM, TMEM45B, WNT9A, WNT10A, SKA1, PDLIM1, TOP2B, MPHOSPH6, DIO2, NPTX2, FAM131A, DSN1, DNAH10, FHIP1B, DNAJC28,
LRRC4C, KIAA1549L, RXRG, KCNN4, ZNF22, BET1L, PRCP, SSMEM1, CSRNP3, TRA2A, STX1A, SFXN3, SMTNL1, BANP, GDF7, DEF6, TMEM217, DCTN5, IL17RA, RNF214, CLDN23, TMEM119, DHPS, UBE2I, PPP3R1,
FGA, SPRED1, POU5F2, HOXC12, NECTIN3, OR1B1, NEMP1, CDH19, GPHB5, PAK6, VOPP1, PRAG1, ACOT9, MAST3, RPTN, EPOP, TNRC18, SLC6A16, LGALSL, CYB5R2, PDE8B, TAB3, SUSD4, JCAD, NCKAP1L,
RGMB, ARNT, ZFP37, FBXW7, KLHL41, MTERF2, OBP2B, IKZF2, MRPL55, AP4S1, TOE1, PRND, HCFC2, PAK5, LINGO1, ELOVL2, JPT2, PRRG3, PFKP, LDHA, ATP1A1, CORO1A, LSR, DHRS7B, RTBDN,
ARPP21, BCL7A, BCOR, RP9, COX18, BCL2L14, SERBP1, ARL13B, UQCRQ, NFIX, GALE, POFUT3, SYTL2, MAD2L2, RANBP9, ACAP1, SPAM1, CACNG3, TMEM86A, SMPDL3B, CNPPD1, PCDHB4, SH3GL2, ETV5, ZC3H10,
HLA-A, TRIM32, TNKS2, R3HDM1, SPAG5, BLNK, CCNT1, CAMK1G, SAFB

Low expression (382):
CRABP1, SGPP1, PIGV, GPRC5A, MBD5, ATM, RMDN2, SLC26A5, POLR3E, SLC6A4, JMJD8, ACADSB, LRCH1, FMO5, TFAP2E, STK32A, SLC39A12, KCNJ13, MED8, IFT52, PDGFRL, RNF128, TBXAS1, VPS50, AIF1L,
NLRC5, CLHC1, ABCG2, STEAP4, SLC2A9, GLO1, CATSPERB, NLRP9, BMP2K, TSPAN4, ABRACL, MS4A13, FBXL21P, GJB5, IRF1, ZNF618, TMPRSS6, SNORC, RNF223, TAS2R42, PARD6G, DOCK5, LRMDA, RLIG1, WDR55,
PKD2L2, NAPEPLD, PGM1, AKAP8, CDK1, TGFBR2, SEC31B, TFF3, NDUFAF1, FAM227B, EPGN, MYLK, ATP2C2, ELMO3, PDSS2, IL13RA2, UGT2B17, MEIG1, TXNRD3, GMPS, SLC6A13, MYRF, EFNA4, SKAP1, RPP21,
KCTD9, ENO4, DNAI7, ADAMTS5, COL11A1, APOOL, CFAP418, SNX22, ANGPTL4, CDKAL1, FAM217A, H1-8, METTL21A, MZT2A, MRPS5, ZC2HC1C, MRPS22, ERCC6L, TXNIP, TMEM186, ELOF1, GPN3, DLK1, SLC28A3, COMTD1,
RPL12, MYO15A, MSTO1, ABCA9, ECH1, INIP, MIMS1, PCMTD1, E4F1, MEPCE, C11orf97, OR2T6, ODAD2, DDC, ZBTB20, KIF12, EXO5, SEMA3D, AGPAT3, PANX3, LRRC8E, TCTA, TMEM207, UPK1B, NRF1,
TMX1, VMO1, TBC1D4, AMPD3, GP1BA, PNPLA5, CISD2, SLC16A4, SLC33A1, MIP, RFK, ABHD3, EXOC6, STAB1, HOOK3, MYH7, TANC1, MYO1H, SLC5A11, TAPBPL, FAH, USP54, ZNF502, AIMP2, CR2,
C20orf96, GJB1, CDKN2A, PLIN1, ALS2, GPR65, RASGRP3, GTF2I, HAUS4, EMC9, BPIFA2, STKLD1, DGKA, BLTP2, ITPK1, NGDN, SPAG1, RFTN1, TAS2R60, CYP2E1, DCTD, ALDH1L2, FXYD3, LHFPL3, ADCY10,
HCN3, SLC5A3, PAK2, IL1B, TMPRSS11A, LDHD, WFDC5, NUP133, AGPS, MDC1, OR10A2, HSD17B2, UNC93A, TNK1, EN1, SLC25A17, KCNK7, GSDME, PCBP3, ENPP4, NUP37, SAR1B, COPB2, GBP2, SNX20,
UTP6, OMP, MVK, AVIL, RAF1, ENKUR, LRSAM1, GPR82, TMEM35A, LEF1, IGF2, SLC41A3, AHCY, NRG4, ADCY5, GPR137, EHD4, NCAPG2, PARVA, SF3A1, TP53BP2, GLYAT, DBI, P4HA2, DYRK1A,
GPC4, PPCDC, DTNA, MBOAT1, FAM174C, PBX3, CRAT, DIS3L, ADH1C, LILRB4, CLDN2, CRADD, GNL3L, PRR5L, CNIH1, ME1, AANAT, CD74, TOP1MT, OR6K2, FBXL4, SMS, TSLP, CYP26A1, POLR2B,
FFAR2, TRAPPC5, SLC12A1, MMUT, PIK3R4, GALM, MPND, KERA, CAB39L, TRAF3IP2, CAPZA1, LIMK2, EDDM3B, TTN, CD302, ECSIT, LOC730159, CREB3L2, RYR3, FOXF1, DKK4, FLT1, PDK4, MMACHC, SMIM8,
ESPL1, AXL, AMBP, PLD2, GLB1L3, GET1, LRP5, SHROOM1, TPPP3, KLF11, CDX2, COL9A1, BPIFA1, GTF2H2, TMPRSS12, DAAM1, CMTM8, CHID1, APOE, PPIE, MMP9, ITGB2, CRB1, YDJC, SLC23A3,
PRPS1L1, RPL18A, TMEM205, DPY19L4, KLHL24, IL6, MITF, CPA6, THUMPD1, NUP210L, DPP6, ATP10B, VCP, SIGLEC1, IFT70A, IZUMO1, INTS1, REPS1, IDNK, NATD1, SCPEP1, BCL2L12, TMEM176A, GTF3C1, NDUFS3,
PLEKHG1, CDCA7, AURKAIP1, ANKRD1, CLCA2, GLS, NTF4, ACAA2, NACA, HOPX, PARP9, SDC2, LRRC18, SLC38A1, TSPEAR, EMP1, MLF1, PCYT2, DNAH7, NPC1, TBC1D9B, DISP2, DENND5A, SLC25A24, ARMC2,
RBM11, SCAND1, MATN1, GAL, ABCC6, USO1, COPA, TKT, ZNF518A, MAOB, TMC4, MBTD1, COL4A5, CAPZA3, HDAC10, NBR1, AMY2B, PNPLA6, GMDS, EPS15L1, ODAD4, PTS, FGFR1, CMTM5, STX2,
GPRC5B, PCOLCE2, ZNF780A, ARL2, KDELR2, SLC67A1, ALDH16A1
